Organism: Dictyostelium discoideum
Source: Gene Ontology annotations
Aspect: biological process
Evidence codes: HMP high-throughput mutant phenotype; IBA biological aspect of ancestor; IDA direct assay; IEA electronic annotation; IGI genetic interaction; IMP mutant phenotype

Genes annotated directly (102):
- abpC (actin binding protein): acts upstream of or within, IMP PMID:1310321
- adprt1A (NAD+ ADP-ribosyltransferase): acts upstream of or within, IMP PMID:30866055
- arpB (actin related protein 2): acts upstream of or within, IMP PMID:23223240
- atg1 (ULK family protein kinase): involved in, IMP PMID:39056773
- cln5 (hypothetical protein): acts upstream of or within, IMP PMID:30048658
- ctxA (actin binding protein): acts upstream of or within, IMP PMID:21710202 | involved in, IEA
- ctxB (cortexillin II): acts upstream of or within, IMP PMID:21710202 | involved in, IEA
- DAip1 (WD40 repeat-containing protein): acts upstream of or within, IGI with nhe1 PMID:20668166
- Dd5P1 (inositol 5-phosphatase): involved in, IGI with Dd5P3 PMID:12464622; IMP PMID:12464622
- Dd5P2 (inositol 5-phosphatase): involved in, IMP PMID:12464622
- Dd5P3 (inositol 5-phosphatase): involved in, IGI with Dd5P1 PMID:12464622
- DDB_G0267588 (hypothetical protein): acts upstream of or within, IMP PMID:24485835
- DDB_G0270932 (Ras GTPase domain-containing protein): acts upstream of or within, IMP PMID:20493808
- DDB_G0271086 (hypothetical protein): acts upstream of or within, IMP PMID:27044073
- DDB_G0271676 (Cdc15/Fes/CIP4 domain-containing protein): acts upstream of or within, IGI with DDB_G0274695 PMID:19409937
- DDB_G0271806 (RapGAP/RanGAP domain-containing protein): involved in, IDA PMID:20547830
- DDB_G0272811 (WASP-related protein): acts upstream of or within, IMP PMID:23791739
- DDB_G0274695 (Cdc15/Fes/CIP4 domain-containing protein): acts upstream of or within, IGI with DDB_G0271676 PMID:19409937
- DDB_G0276969 (hypothetical protein): acts upstream of or within, IMP PMID:29626371
- DDB_G0284065 (RapGAP/RanGAP domain-containing protein): acts upstream of or within, IMP PMID:24513283
- DDB_G0284171 (CHR group protein): acts upstream of or within, IMP PMID:24301467
- DDB_G0285927 (aminoadipate-semialdehyde dehydrogenase-phosphopantetheinyl transferase): acts upstream of or within, IMP PMID:41191498
- DDB_G0287875 (ras association domain-containing protein): involved in, IMP PMID:23135995
- DDB_G0288977 (IQGAP-related protein): acts upstream of or within, IGI with gapA PMID:20375144; IMP PMID:39789437
- DDB_G0292622 (hypothetical protein): acts upstream of or within, IMP PMID:20547830
- DDB_G0293012 (CHR group protein): acts upstream of or within, IMP PMID:24301467
- DDB_G0293044 (hypothetical protein): acts upstream of or within, IMP PMID:29626371
- DDB_G0293544 (centrosomal protein 248 kDa): acts upstream of or within, IMP PMID:19692569
- DDB_G0294557 (hypothetical protein): acts upstream of or within, IMP PMID:20375144
- DG1091 (tetratricopeptide-like helical domain-containing protein): acts upstream of or within, HMP PMID:17659086
- DG1105 (armadillo-like helical domain-containing protein): acts upstream of or within, IMP PMID:20493808
- dhkI-1 (HisK family protein kinase): acts upstream of or within, IMP PMID:30612939
- elmoE (engulfment and cell motility ELM family protein): acts upstream of or within, IMP PMID:22264729
- eppA (Erk2-dependent phosphoprotein): acts upstream of or within, IMP PMID:16835457
- erkA (ERK subfamily protein kinase): acts upstream of or within, IMP PMID:12062087
- erkB (ERK subfamily protein kinase): involved in, IDA PMID:30612939; IMP PMID:9427685
- fttB (hypothetical protein): acts upstream of or within, IMP PMID:32818671
- gacH (RhoGAP domain-containing protein): acts upstream of or within, IMP PMID:30612939
- gapA (IQGAP-related protein): acts upstream of or within, IGI with rgaA PMID:20375144 | involved in, IEA
- gefA (Ras guanine nucleotide exchange factor): acts upstream of or within, IMP PMID:20493808; IMP PMID:8793298
- gefH (Ras guanine nucleotide exchange factor): acts upstream of or within, IMP PMID:20493808
- gefM (Ras guanine nucleotide exchange factor): acts upstream of or within, IMP PMID:16336640
- gpaA (G-protein subunit alpha 1): involved in, IMP PMID:17481898
- gpbA (G protein b): involved in, IMP PMID:17635933; IMP PMID:7790362
- gpgA (G-protein subunit gamma): acts upstream of or within, IMP PMID:11598203
- grlE (G-protein-coupled receptor family 3 protein 5): acts upstream of or within, IMP PMID:16527814
- gskA (GSK family protein kinase): acts upstream of or within, IMP PMID:20534815
- gxcT (C2H2-type zinc finger-containing protein): acts upstream of or within, IMP PMID:24248334
- hd (Huntingtin family protein): acts upstream of or within, IMP PMID:21562226
- krsB (MST subfamily kinase): acts upstream of or within, IMP PMID:22847424
- limD1 (LIM-type zinc finger-containing protein): acts upstream of or within, IMP PMID:12374734
- limE (LIM-type zinc finger-containing protein): involved in, IDA (results in development of actin wave) PMID:39147976
- lrrA (leucine-rich repeat-containing protein): acts upstream of or within, IMP PMID:16051212
- lst8 (WD40 repeat-containing protein): acts upstream of or within, IMP PMID:16079174
- lvsE (BEACH domain-containing protein): acts upstream of or within, HMP PMID:17659086
- mekA (MAP kinase kinase): acts upstream of or within, IMP PMID:12062087
- migA (BTB/POZ domain-containing protein): acts upstream of or within, IMP PMID:9307972
- mip1-1 (MEK1 interacting protein 1): acts upstream of or within, IMP PMID:12062087
- mip1-2 (MEK1 interacting protein 1): acts upstream of or within, IMP PMID:12062087
- mpl1 (leucine-rich repeat-containing protein): acts upstream of or within, IMP PMID:18408056
- myoA (class I myosin): acts upstream of or within, IMP PMID:12953059 | involved in, IBA; IEA
- myoB (class I myosin): acts upstream of or within, IMP PMID:12953059 | involved in, IBA; IEA
- myoD (class I myosin): acts upstream of or within, IGI with myoF, myoE (directly regulates phosphatidylinositol kinase activity) PMID:22296834 | involved in, IBA; IEA
- myoE (class I myosin): acts upstream of or within, IGI with myoD, myoF (directly regulates phosphatidylinositol kinase activity) PMID:22296834 | involved in, IEA
- myoF (class I myosin): acts upstream of or within, IGI with myoD, myoE (directly regulates phosphatidylinositol kinase activity) PMID:22296834 | involved in, IEA
- myoG (unconventional myosin heavy chain): acts upstream of or within, IMP PMID:20351273 | involved in, IBA
- myoK (class I myosin): involved in, IBA
- nae1 (NEDD8-activating enzyme E1 regulatory subunit): acts upstream of or within, IMP PMID:33807046
- nhe1 (Na-H exchanger): acts upstream of or within, IGI with UniProtKB:P54686 PMID:20668166; IMP PMID:20668166
- pakA (PAKA subfamily protein kinase): acts upstream of or within, IGI with pten PMID:21169559 | involved in, IMP PMID:10545500
- pakC (PAKA subfamily protein kinase): acts upstream of or within, IMP PMID:15483055
- pakD (PAKA subfamily protein kinase): acts upstream of or within, IMP PMID:24243792
- pakE (PAKL subfamily protein kinase): acts upstream of or within, HMP PMID:17659086
- paxB (hypothetical protein): acts upstream of or within, IMP PMID:21531871
- pdeD (beta-lactamase domain-containing protein): involved in, IMP PMID:29626371
- pdkA (PDK1 family protein kinase): acts upstream of or within, IGI with pdkB PMID:20075071 | involved in, IEA
- pdkB (PDK1 family protein kinase): acts upstream of or within, IGI with pdkA PMID:20075071 | involved in, IEA
- phlp1 (phosducin-like protein): acts upstream of or within, IMP PMID:14517243
- piaA (cytosolic regulator of adenylate cyclase): acts upstream of or within, IGI with pten PMID:21169559
- pikA (phosphatidylinositol-4,5-diphosphate 3-kinase): acts upstream of or within, IGI with pikB PMID:17535967
- pikB (phosphatidylinositol-4,5-diphosphate 3-kinase): acts upstream of or within, IGI with pikA PMID:17535967
- pikD (phosphatidylinositol 4-kinase): acts upstream of or within, IGI with rasC PMID:16023096
- pkaC (PKA family protein kinase): involved in, IMP PMID:28302905
- pkbA (AKT family protein kinase): acts upstream of or within, IGI with pkgB PMID:10873800 | involved in, IMP PMID:21169559; IEA
- pkgB (SGK family protein kinase): acts upstream of or within, IGI with pkbA PMID:10873800 | involved in, IEA
- pldB (phospholipase D1): acts upstream of or within, IMP PMID:21531871
- proC (profilin III): acts upstream of or within, IMP PMID:17467078
- psrA (protein phosphatase 2A regulatory subunit): involved in, IMP PMID:26424797
- pten (3-phosphatidylinositol 3-phosphatase): acts upstream of or within, IMP PMID:12062103; IMP PMID:21169559
- racE (Rho GTPase): acts upstream of or within, IMP PMID:24248334
- rasC (Ras GTPase): acts upstream of or within, IMP PMID:16023096; IMP PMID:16885420; IGI with rasG PMID:18180289
- rasG (Ras GTPase): acts upstream of or within, IGI with rasC PMID:16885420; IMP PMID:16885420; IGI with rasC PMID:18180289
- rgaA (IQGAP-related protein): acts upstream of or within, IGI with gapA PMID:20375144 | involved in, IEA
- scrA (hypothetical protein): acts upstream of or within, IMP PMID:17314411 | involved in, IDA PMID:39332399
- secG (Arf guanyl-nucleotide exchange factor): acts upstream of or within, IMP PMID:23564751
- sgcA (guanylyl cyclase): acts upstream of or within, IGI with plaA, gcA PMID:18299345
- smkA (EVH1 domain-containing protein): acts upstream of or within, IMP PMID:16107728
- stlA (beta-ketoacyl synthase family protein): acts upstream of or within, IMP PMID:25222736
- tsuA (ULK family protein kinase): acts upstream of or within, IMP PMID:18708585
- vasP (vasodilator-stimulated phosphoprotein): acts upstream of or within, IDA PMID:20191567
- wipA (WH2 domain-containing protein): acts upstream of or within, IMP PMID:16899512
- zizB (DOCK family protein): acts upstream of or within, IMP PMID:22366457

Shown not to apply (1):
- DDB_G0294557 : acts upstream of or within, IMP PMID:24807902

GO term: chemotaxis to cAMP
The directed movement of a motile cell or organism in response to the presence of 3',5'-cAMP.
Identifier: GO:0043327
Synonyms: chemotaxis to 3',5' cAMP; chemotaxis to 3',5'-cAMP; chemotaxis to adenosine 3',5'-cyclophosphate; chemotaxis to cyclic AMP
Parent terms: is a chemotaxis
